Organism: Homo sapiens
Source: ChEA3, ARCHS4 co-expression library
Content: the 300 genes whose expression follows the factor's most closely across public RNA-seq samples

Co-expressed genes (300):
NUP155 ATP6V0C FUBP1 TLE5 GNB2 NUCB1 MGA RAB11B GNAI2 CYBA RAB5C TMEM259 ZYX WBP2 EFHD2 GRINA OAZ1 CTDNEP1 PRKACA RAB1B TMEM33 LIN7C TOR1AIP2 CHML PRKDC
CAPZB RLIM PPP1R12C ASCC3 ABHD17A PPP6R3 RIF1 CHMP4B FBRS BIRC6 MINK1 USP34 EIF4B NAPA TWF1 PCBP1 LMF2 CFL1 TNPO1 MED25 PIP5K1C OGFR ZMIZ2 EPRS1 MAP2K2
LRP10 CSK IARS1 ITPK1 G3BP1 PPP1R9B PLCG2 ARHGAP5 TCIRG1 ZNF865 RO60 GSK3A SDF4 MXD4 NADK TFE3 CAPNS1 NUFIP2 TRPM7 PRKCD QSER1 BCLAF1 STK40 MAP3K11 GRK2
HLTF TSC22D4 PPDPF LARP4 SH3BP1 TPR SIRPA YPEL3 RXRA VMA21 ZNF460 TASOR ZBTB7B FNIP1 PFN1 FCGRT PPP1R18 SHKBP1 TARS1 MGAT1 NOC3L SLC66A2 WDR36 CSNK1A1 ARRB2
BTBD2 PUS7L ARPC1B ZNF451 WDTC1 CORO1B CD81 GRN MRPL42 CAND1 ARAP1 NAA15 ZC3H11A SBNO2 VASP PDS5A PITPNM1 DNAJB2 MAP7D1 ANXA11 RARA ZNF644 MTMR2 PGAP6 EHD1
STXBP2 PTAR1 CEBPB PPP1CB PNPLA6 BRWD1 ARHGDIA SKIC3 TGFB1 ARID2 BCL3 HEATR1 GPSM3 HAUS6 ZNF207 IQSEC1 LRPPRC ARL8A MPHOSPH9 TIGD1 ABTB1 TNFRSF1A LGALS9 DEPDC1 SPI1
MIDN UNC93B1 USP33 GPX1 GMIP ATP11C ZFX SMG1 DNAJC10 TWF2 RANBP2 POLA1 ANAPC2 SHPRH RPL28 SMG1P1 U2SURP ZNF146 TRIM8 LARS1 STAT6 MBOAT7 CSNK1G2 PPIP5K2 SIPA1
ANAPC1 TYROBP PIK3C2A LRRC58 EHBP1L1 TYMP HCK CAPN1 HDAC10 RIN3 CLASRP PPP6R1 MVP RNF167 PLEKHO2 PDE4D UHMK1 ULK1 PHF6 ERBIN REXO1 XPO1 KLF16 PRELID3B GNB1
SCAF1 RHOG FMNL1 HSPA8 DGKZ CPSF2 CALM3 MLLT1 POT1 NHLRC2 MDN1 CSNK1D MAN2B1 CAMTA2 SRSF10 DDX21 ZNF787 PLEKHO1 TAGLN2 CYB5R3 TULP4 ICE1 TNIP1 ANKRD13C SSBP4
REV3L TNFRSF1B LSP1 TRABD NUP58 NELFB LCLAT1 TRAPPC1 PILRA ARHGAP4 ZNF124 HLA-A SORBS3 TTF2 DNM2 ZFAND3 UBALD2 FGR ETNK1 KIAA2013 WDR3 CANX LAPTM5 SLC25A6 IPO5
OSCAR POLD4 MSRB1 RBM15 R3HDM4 FLOT1 DCAF15 TBL1XR1 CLPTM1 SLC38A2 DNAJC5 TMED9 SF3A2 BAG6 CORO1A SECTM1 GAA PLEKHM2 PANK3 MTAP DIS3 INF2 TNK2 MARK2 TADA3
MT-ND3 IPO7 MYSM1 UBA52 CFAP97 PKN2 PNPLA2 RAB35 UTP20 AKT1 NBEAL2 CNPY3 ATXN7L3 NF1 WAS CEP57 CACUL1 ZDHHC18 CLCN7 LRCH4 PRR13 EIF3E INO80E EML3 MAPK8IP3

Transcription factor: ZZZ3 (zinc finger ZZ-type containing 3)
